Relations of Homo sapiens SPTLC2 in MSigDB transcription factor motif sets, through Pathway Commons

SPTLC2 has its expression controlled by CEBPA; CEBPB; FOXJ2; JUN; MAFG; NFE2L1; SP1; STAT1; TCF3; TLX2.